Organism: Homo sapiens
Source: Harmonizome dataset NURSA Protein Complexes
Set type: protein complex
Association: protein-protein complex associations by identification of protein in complex recovered using IP-MS
Measurement: protein complex by immuno-precipitation followed by mass spectrometry

Genes (66):
CSTA, CDSN, DDX5, HFM1, EBNA1BP2, HSPA9, TOP2A, EPRS1, TUBB, SPTBN1, VIM, EIF4A3, TRIM28, FASN, TUBA1C, HSPA1L, DDX52, HSPA5, DDB1, HSP90AB1, LARS1, SEPTIN2, HNRNPUL2, TUBB4B, CLASP1,
HNRNPAB, PLOD1, HSPA8, HSPA1B, RFC5, MRTFB, CHD8, DDX3X, IQGAP1, TPR, NELFA, DYNC1H1, NUMA1, HNRNPC, GAPDH, RAB7A, DSP, RFC2, INTS1, HNRNPA2B1, MATR3, PCBP1, QKI, HNRNPM, CLTC,
EPB41L1, HNRNPK, DNM2, TUBB3, FLNA, RIF1, NOA1, DDX17, IARS1, MRTFA, RPS27A, SPTAN1, LMNA, CLASP2, CEP170, HNRNPU

Gene list: BL1040 (QKI)
